Organism: Homo sapiens
Source: MSigDB 2026.2.Hs, GO biological process

Members (7):
MAST3, EPM2A, URI1, CHP1, ARPP19, INPP5K, DRD2

Gene list: GOBP_NEGATIVE_REGULATION_OF_DEPHOSPHORYLATION
negative regulation of dephosphorylation
Exact source: GO:0035305
